Organism: Canis lupus familiaris
Source: Gene Ontology annotations
Aspect: cellular component
Evidence codes: IBA biological aspect of ancestor; IEA electronic annotation

Genes annotated directly (3):
- MTX1 (metaxin 1): part of, IEA; IBA
- MTX2 (metaxin 2): part of, IEA
- MTX3 (metaxin 3): part of, IEA; IBA

GO term: SAM complex
A large complex of the mitochondrial outer membrane that mediates sorting of some imported proteins to the outer membrane and their assembly in the membrane; functions after import of incoming proteins by the mitochondrial outer membrane translocase complex.
Identifier: GO:0001401
Synonyms: mitochondrial sorting and assembly machinery complex; TOB complex
Parent terms: is a mitochondrial outer membrane translocase complex
